Set: Nasopharyngeal carcinoma ORPHA:150
Species: Homo sapiens
Database: Enrichr library Orphanet Augmented 2021
Set type: genes associated with a disease
Resource: http://www.orphadata.org/

Genes (101):
ADAM8, ALOX5AP, APOL3, ARHGAP30, B2M, BATF, BCL2A1, BCL3, BIRC3, BTG1, CARD16, CASP1, CASP4, CCL3, CCL3L3, CCL4, CCL4L2, CCL5, CD48, CD69, CIMAP1B, CSRNP1, CTSS, CXCL8, CYTH4,
CYTIP, DAPP1, DENND2D, DUSP1, FGR, GADD45B, GBP2, GBP5, GPR132, GPR183, HCST, ICAM1, IFIH1, IL10RA, IL1B, IL1RN, IL2RG, IRF1, IRF5, IRF9, ISG20, ITGAM, ITGB2, JUNB, KLF6,
LAPTM5, LSP1, LTB, MAP3K8, NCF1B, NCF1C, NCF2, NCF4, NFKB1, NFKBIA, NFKBID, NFKBIZ, NLRC5, NOD2, OAS1, OAS2, OASL, OSM, PARP12, PHF11, PLEK, PNRC1, PSMB9, PTGER4, PTPN6,
RELB, RGS1, RIPK3, S100A9, SAMSN1, SASH3, SELL, SLAMF1, SLAMF7, SP110, SQOR, STX11, SUSD6, TAGAP, TAP1, TAPBPL, TINF2, TNF, TNFAIP3, TNFRSF1B, TNFSF10, TNFSF8, TRAF1, TYMP, ZC3H12A,
ZFP36
